# increased total tissue mass

Organism: Mus musculus (genes given as human orthologs)
Source: Harmonizome dataset MPO Gene-Phenotype Associations
Set type: phenotype
Association: gene-phenotype associations from phenotyping studies of knockout mice
Measurement: association by various assays depending on phenotype

increased physical bulk or volume of the body including lean body mass, fat body mass, and bone tissue (Mammalian Phenotype Ontology, MP_0012323)

Genes (232):
SERF1A, KSR2, SLC2A8, XYLB, CDKN2C, ESR2, PANK1, GNRHR, SLC47A1, SMAD3, LIN9, MSTN, BRD2, DLL1, KLF6, SELENOM, HNF4G, HTR2C, TSFM, BDNF, DIO1, TACR3, B3GNT5, FFAR2, FGF21,
SOST, GPC3, ATXN2, ANXA7, MC4R, GHR, AGRP, TNF, DRG2, NPY1R, IL5, BRS3, TCEAL9, MTUS1, IDUA, TERF2IP, SNRPN, PPP1R3A, DMXL2, PNPLA2, BBS12, PREP, TUB, PRKAR2B, CDKN1A,
CARTPT, CBL, INHBA, SHANK3, SNAP47, PPM1L, LHCGR, OMA1, CDKN1B, WDTC1, NEIL1, STC2, ATP8A1, PEX11A, PLSCR3, ZMIZ2, AZGP1, TRIM32, PLEKHA1, ROCK1, IL6, BLOC1S6, NPB, SIM1, PYY,
LDLR, FEN1, PPARA, POMC, OPRM1, MEP1B, RDH16, KPTN, AHR, FMR1, RB1, TLR5, ALG13, MTHFD1, SMARCA2, AFF4, CSMD1, CPE, MKKS, EYA3, PTGER1, VIM, ADIPOQ, TXNDC2, TTC8,
RYR1, BBS5, CINP, OCA2, HOXC10, THRA, GNAS, GCK, BCAM, FGL1, SPRN, BBIP1, NOS3, IRS2, LEP, GPR12, PCSK1, PDXK, ALS2, DDI2, COL1A1, IAPP, IGF2R, ITPR3, GHRHR,
ACADVL, MRAP2, PTGS2, ZC3H4, ALMS1, MMP9, RAPGEF3, NTSR1, DDO, NCOA1, CRH, HPRT1, ZEB1, PTPN13, DRD2, KRT7, MECP2, CSF2, IL1R1, CACNA1E, KLHDC2, SGCB, GPR39, BRCA1, TRPC1,
BBS4, LEPR, BBS2, MARVELD2, NOS2, CRTC1, PDE6B, ICAM1, KDM3A, HDC, COL2A1, NMU, HRH1, ALPI, BBS1, CYP19A1, FAS, NPY2R, SLC6A9, SERPINA12, SQSTM1, TGM2, CDK4, ACE, STAT3,
IGFBP3, CELF4, PDE3B, MC3R, CTF1, GDF15, SMG1, HDAC6, TTC39B, ANGPTL6, GUCY2C, TRPV1, UBE3A, CER1, EPB41L5, FSHR, SCIMP, AGA, NHLH2, PEG3, TYK2, CEACAM1, THBS3, NUAK2, SOCS2,
CORIN, SPTBN2, CSPG4, STAT5B, CLOCK, RAI1, PRKCI, HTR1B, PRLH, GRM8, RSBN1, NCOA3, GCG, HFE, H19, ESR1, LPL, EPM2A, PITX3, ASIP, B9D1, BAG3, GRB10, AR, PER2,
RNF10, LTA, NPY5R, CEP19, GSTP1, PRLHR, ANKRD26

Link: http://www.informatics.jax.org/searches/Phat.cgi?id=MP:0012323
